Organism: Canis lupus familiaris
Source: Gene Ontology annotations
Aspect: molecular function
Evidence codes: IEA electronic annotation

Genes annotated directly (1):
- DDX5 (DEAD-box helicase 5): enables, IEA

GO term: MH2 domain binding
Binding to a MH2 (MAD homology 2) protein domain. The MH2 domain is found at the carboxy-terminus of MAD related proteins such as Smads. The MH2 domain mediates interaction with a wide variety of proteins and provides specificity and selectivity to Smad function and also is critical for mediating interactions in Smad oligomers.
Identifier: GO:0035500
Synonyms: MAD homology 2 domain binding
Parent terms: is a protein domain specific binding
